Leber congenital amaurosis 14
Homo sapiens, GenCC gene-disease validity submissions

Identifier: MONDO:0013231

Genes (1):
- LRAT (lecithin retinol acyltransferase): moderate (autosomal recessive, Ambry Genetics); strong (autosomal recessive, Labcorp Genetics (formerly Invitae)) PMID:14684738 PMID:17011878; strong (autosomal recessive, G2P)
